Phenotype: decreased protein phosphorylation during mitotic G2 phase during cellular response to ionizing radiation
Species: Schizosaccharomyces pombe
Database: PomBase single-locus phenotype annotations
Description: A cellular process phenotype observed in the vegetative growth phase of the life cycle in which the phosphorylation of one or more specific proteins, or of specific protein sites, occurs to a lower extent than normal during G2 phase of the mitotic cell cycle and during a cellular response to ionizing radiation.
Identifier: FYPO:0004261
Synonyms: decreased protein phosphorylation during cellular response to ionizing radiation during G2 phase of mitotic cell cycle; decreased protein phosphorylation during cellular response to ionizing radiation during mitotic G2 phase; decreased protein phosphorylation during mitotic G2 phase during cellular response to ionizing radiation during vegetative growth; decreased protein phosphorylation during mitotic G2 phase during cellular response to IR; reduced protein phosphorylation during mitotic G2 phase during cellular response to ionizing radiation; reduced protein phosphorylation during mitotic G2 phase during cellular response to IR
Parent terms: is a decreased protein phosphorylation during cellular response to ionizing radiation; is a decreased protein phosphorylation during mitotic G2 phase
Child terms with annotated genes: decreased protein phosphorylation during mitotic S phase during cellular response to ionizing radiation (1)

Genes whose perturbation gives this phenotype (2):
- mre11 (Mre11 nuclease): mre11-D65N (amino_acid_mutation, Not assayed or wild type, Western blot assay) PMID:21098122; mre11-H134S (amino_acid_mutation, Not assayed or wild type, Western blot assay) PMID:21098122
- ctp1 (CtIP family endonuclease): ctp1delta (deletion, Western blot assay) PMID:21098122

Further genes annotated to more specific terms (1):
rad17
